NAD+ poly-ADP-ribosyltransferase activity
Danio rerio, Gene Ontology annotations

Catalysis of the reaction: NAD+ + (ADP-D-ribosyl)(n)-acceptor = nicotinamide + (ADP-D-ribosyl)(n+1)-acceptor.

Identifier: GO:0003950
Synonyms: NAD ADP-ribosyltransferase activity
Parent terms: is a pentosyltransferase activity
Aspect: molecular function
Evidence codes: IBA biological aspect of ancestor; IDA direct assay; IEA electronic annotation; ISS sequence or structural similarity

Genes annotated directly (1):
- parp1 (poly (ADP-ribose) polymerase 1): enables, IDA PMID:34798058; IEA; ISS; IBA

Genes annotated directly: enables, IBA (4):
- art4 (ADP-ribosyltransferase 4 (inactive) (Dombrock blood group))
- zmp:0000000997 (zmp:0000000997)
- si:ch211-51i16.1 (si:ch211-51i16.1)
- parp12b (poly (ADP-ribose) polymerase family, member 12b)

Genes annotated directly: enables, IEA; IBA (12):
- parp6b (poly (ADP-ribose) polymerase family, member 6b)
- parp142.2 (poly(ADP-ribose) polymerase family member 14-related sequence 2.2)
- tiparp (TCDD-inducible poly(ADP-ribose) polymerase)
- tnksb (tankyrase, TRF1-interacting ankyrin-related ADP-ribose polymerase b)
- parp14rs2.1 (poly(ADP-ribose) polymerase family member 14-related sequence 2.1)
- parp2 (poly (ADP-ribose) polymerase 2)
- parp14rs1 (poly(ADP-ribose) polymerase family member 14-related sequence 1)
- parp4 (poly (ADP-ribose) polymerase family, member 4)
- parp12a (poly (ADP-ribose) polymerase family, member 12a)
- parp9 (poly(ADP-ribose) polymerase family member 9)
- parp10 (poly(ADP-ribose) polymerase family member 10)
- si:ch73-252i11.1 (si:ch73-252i11.1)

Genes annotated directly: enables, IEA (8):
- parp11 (poly(ADP-ribose) polymerase family member 11)
- mphosph8 (M-phase phosphoprotein 8)
- gig2d (grass carp reovirus (GCRV)-induced gene 2d)
- tnksa (tankyrase, TRF1-interacting ankyrin-related ADP-ribose polymerase a)
- gig2l (grass carp reovirus (GCRV)-induced gene 2l)
- parp14rs4 (poly(ADP-ribose) polymerase family member 14-related sequence 4)
- si:ch211-163c2.3 (si:ch211-163c2.3)
- parp14rs3 (poly(ADP-ribose) polymerase family member 14-related sequence 3)
